microRNA set: TMEM88
Species: Homo sapiens
Database: miEAA, miRTarBase mature

microRNAs (1):
- hsa-miR-708-5p
